GO term: aminoacylase activity
Species: Xenopus tropicalis
Database: Gene Ontology annotations
Description: Catalysis of the reaction: an N-acyl-L-amino acid + H2O = a carboxylate + an L-amino acid.
Identifier: GO:0004046
Parent terms: is a hydrolase activity, acting on carbon-nitrogen (but not peptide) bonds, in linear amides
Aspect: molecular function
Evidence codes: IBA biological aspect of ancestor; IEA electronic annotation

Genes annotated directly (5):
- acy1 (aminoacylase 1, gene 1): enables, IEA; IBA
- acy1.3 (aminoacylase 1 gene 3): enables, IEA
- acy3 (aminoacylase 3): enables, IBA
- LOC101735201: enables, IBA
- pm20d1 (peptidase M20 domain containing 1): enables, IEA
